Organism: Mus musculus
Source: miEAA, GO Annotations indirect mature

microRNAs (82):
- mmu-miR-10a-5p
- mmu-miR-10b-5p
- mmu-miR-1187
- mmu-miR-1195
- mmu-miR-1198-5p
- mmu-miR-1199-5p
- mmu-miR-124-3p
- mmu-miR-1251-5p
- mmu-miR-125a-3p
- mmu-miR-126a-3p
- mmu-miR-126a-5p
- mmu-miR-129-1-3p
- mmu-miR-129-2-3p
- mmu-miR-134-5p
- mmu-miR-139-5p
- mmu-miR-149-5p
- mmu-miR-155-5p
- mmu-miR-187-3p
- mmu-miR-1896
- mmu-miR-1946a
- mmu-miR-1946b
- mmu-miR-1b-5p
- mmu-miR-22-3p
- mmu-miR-290a-5p
- mmu-miR-292a-5p
- mmu-miR-297a-5p
- mmu-miR-297b-3p
- mmu-miR-297b-5p
- mmu-miR-297c-5p
- mmu-miR-298-5p
- mmu-miR-3075-5p
- mmu-miR-3076-5p
- mmu-miR-3079-5p
- mmu-miR-3082-5p
- mmu-miR-3089-5p
- mmu-miR-3094-5p
- mmu-miR-3095-5p
- mmu-miR-3109-3p
- mmu-miR-329-3p
- mmu-miR-338-5p
- mmu-miR-339-5p
- mmu-miR-3471
- mmu-miR-362-3p
- mmu-miR-363-5p
- mmu-miR-376c-3p
- mmu-miR-381-3p
- mmu-miR-434-3p
- mmu-miR-448-3p
- mmu-miR-466a-3p
- mmu-miR-466a-5p
- mmu-miR-466b-3p
- mmu-miR-466c-3p
- mmu-miR-466d-3p
- mmu-miR-466d-5p
- mmu-miR-466e-3p
- mmu-miR-466e-5p
- mmu-miR-466g
- mmu-miR-466h-3p
- mmu-miR-466i-5p
- mmu-miR-466k
- mmu-miR-466l-5p
- mmu-miR-466m-3p
- mmu-miR-466o-3p
- mmu-miR-466p-3p
- mmu-miR-466p-5p
- mmu-miR-467g
- mmu-miR-493-3p
- mmu-miR-511-3p
- mmu-miR-5119
- mmu-miR-5135
- mmu-miR-539-3p
- mmu-miR-546
- mmu-miR-574-5p
- mmu-miR-665-3p
- mmu-miR-669i
- mmu-miR-669j
- mmu-miR-706
- mmu-miR-709
- mmu-miR-760-3p
- mmu-miR-804
- mmu-miR-876-5p
- mmu-miR-883a-5p

microRNA set: TRAIL-activated apoptotic signaling pathway (GO:0036462)
